PMC8242952-Table 2.xlsx-SLX321-v1mac Pvsm up-AGM
Homo sapiens, Enrichr library Rummagene signatures

Study: PMC8242952
Set type: gene sets mined from supplementary tables of open-access papers
Resource: https://rummagene.com/

Labelled up (1467):
ATP8A2, DLGAP1, AP2A2, MSI2, PTGS1, PIAS2, TMC2, SLC25A26, IL21, ZBTB38, ZSCAN21, CDH7, RANBP9, GGA2, ATP2B4, SRRM4, SLIRP, PLCG1, SACK1A, SMC6, ADGRV1, ADAM19, DENND4C, CD83, LGI1,
COL12A1, SCIMP, NPDC1, GFRA1, GRAMD2B, IFNAR2, KYNU, SLFN5, TBC1D9, NAIP, DGKB, PCDH15, SLC15A3, PSIP1, LAT, EPB41L3, DEF6, RCAN3, COL4A1, GABRB1, JAK3, PIK3C2B, ASTN1, PTPRC, BEND5,
DLGAP2, BICC1, PLD5, THEMIS, JUN, COL6A6, CFAP61, DLG2, GRIA4, KAT6B, IKBKE, STXBP5L, PLXND1, CDH12, STOX2, RBM15B, KCNK10, ADGRF5, PTPN13, GABRB2, ATP2B2, GALNT17, PDE6D, DYTN, MCUB,
COX7A2P2, ERN1, ARHGAP20, GDNF, RSPO2, KCNK12, PYHIN1, RAB3B, TNRC6C, DOCK7, FGD2, ITGB1, TMEM273, DOK5, KPNA4, KHDRBS2, IFI44, NCOA6, PPARD, RASGEF1B, MS4A1, RHOF, BICDL1, FCER2, ANKH,
HCST, TRAT1, ANTXR1, SPON1, CYRIA, NCF1B, ARHGAP24, LIMS1, IFI30, CCND2, LRRC8C, CBLB, ANXA4, EML1, LAMA2, LRP1B, GALT, PREX2, USP4, LYN, PLPPR1, CISH, GRN, GABBR2, FCN2,
GBP2, CCDC3, SDK1, TSHZ2, CD52, AGBL1, MAPK4, CLEC9A, GRIK3, EVA1C, MICAL3, PLXNA2, STIM1, ANKS1B, RBMS1, NRP2, PITPNM1, C1QTNF7, SLC39A8, OPCML, PRKG2, LAX1, ANXA1, CCL5, MOV10,
ATP10A, GRK3, BCAS2, OAS2, CSNK1G2, CPXM2, SPTLC3, ANKRD44, SUB1, ATXN7L1, TNFRSF18, RAD51C, PARVA, DTX4, KCTD6, STAB2, ALCAM, SEC16B, MAGI1, EPB41, SP140L, ST8SIA1, KCNG3, PCSK6, N4BP2L2,
PRKX, CDK15, SATB1, ATP5MJ, ITGA11, LPCAT1, NCOR2, GFOD1, SV2B, IFI27L1, HLA-DRA, TNK2, TOP1MT, GZMK, SEC14L2, IL2RB, MAML3, ADAM22, EPB41L4B, ADGRG6, SPOCK2, BACE2, SULF2, IFI27L2, PLB1,
TRIB2, PAPPA, TC2N, GBP1, MGRN1, NXPH2, TOX2, PKN1, HHEX, IKZF2, NFIC, ATP10B, NLRP1, SH3PXD2B, SPACDR, CHD6, GBF1, CNOT12, EBF1, NCF1, CCDC33, CNIH3, TCN2, TRERF1, TNRC6B,
CR2, GRB14, ADTRP, NEDD4, WDFY1, ARID4B, DAD1, HIP1R, HTATSF1, CYBB, P2RX4, PLCE1, BCAR3, CLVS1, NDUFB3, ZNRF3, SPI1, BANK1, KANSL1, TRPM3, CFDP1, CTIF, BAZ1B, CEP128, ALPL,
CDKL5, PTPRK, NCF1C, GRIA3, DTNB, GSDME, GRK5, CD6, LRP2, SYTL3, FBXO42, SIDT1, IL12RB2, CLEC2D, VCAM1, ARAP2, ZMAT4, FSTL5, HHAT, STAT1, RALGPS2, UST, ID2, SERINC5, ATP13A5,
RAB43, FAM135B, FREM2, SLFN12, NTM, IFI44L, PLA2G4D, VCAN, SAMHD1, GUCY2F, CCM2, ST6GALNAC5, ADAMTS12, CFLAR, SH3KBP1, DOCK10, HINT1, PCSK5, RHOQ, NOX3, RASAL3, ALK, NR1H4, GAB2, DENND2D,
ITPKB, LRIG1, ZNF704, VEPH1, GNAQ, TXNDC12, ATP2C1, CHRDL1, KCND3, FAM167A, CCDC7, TTC39B, CSMD3, NOL4, ING4, CASP12, NYAP2, HHIP, HSF1, RNF212B, SLC14A2, DPYD, P3H2, CA5B, TMC8,
EPHB6, GAREM1, GGT5, AGPAT3, SLIT3, CACNB3, ARL4C, IGBP1C, ACOT7, AMMECR1, RNF19A, TRPS1, ITGAL, MYB, NCKAP5L, CD68, RGCC, SH3BP1, UGGT2, KALRN, DSCAM, TCF4, FAM107A, RGS1, PRELID1,
NDST4, ADGRL1, MT-CO2, PTPRT, AXL, ASPSCR1, ALDH2, ANO2, REEP1, CCDC9B, FHOD3, FGF14, MN1, GRIN2B, NOL4L, SEL1L3, TEX11, TLE1, WSB2, UBE2J2, SH3GL1, PKIG, TEX29, ABCA13, OTULINL,
DBN1, SPSB1, SLC4A10, EFCC1, MOB2, CNTN6, SCNN1B, COMMD6, ARHGAP10, TRAF3IP3, DOCK9, TOPORS, MET, SPOCK1, MTCL2, NELL2, SRGN, NSF, ADAMTS10, CAMK2D, DNAJC1, SUGCT, CLDN23, C1GALT1C1, DPYS,
SMIM14, CHST11, GSG1L, JAKMIP3, ITGB8, FNTA, ASRGL1, GNAO1, EYA1, TUSC3, CDS1, FDFT1, ACIN1, IGSF21, CD2, GRM3, PARM1, CACNB2, PPP1R16B, VPS13C, SNX9, TGFBI, TNFRSF13C, NUCB2, NTF3,
HTR2A, ETV5, PRKY, CLPP, HMGB2, F13A1, LMF1, CTSW, GEN1, SNX29, RASGRF2, KMO, NUDT1, RIN3, TGFBR3, BMPER, TMPRSS11F, PLBD1, MYH9, SLC25A21, DPP4, HEATR9, TAB2, MEF2C, SAMD12,
RIMS2, ZFP36L2, PFKFB2, SPTBN1, PPP2R5C, SRSF12, TOM1, ZAP70, IL7R, SOBP, FSHR, SORBS2, ZNF827, EPHA3, CALM2, ZFHX4, PBXIP1, HLA-DQB1, SRC, SPAG17, MYO5B, CHST15, SIRPG, EDAR, SLC24A2,
TMTC1, PGAP1, SWAP70, CTLA4, HLA-DQA1, RASGRP3, CLEC6A, TRAF2, FXYD5, PIP5K1B, LBH, GRXCR1, TSPAN5, CGNL1, RPS6KA3, SYNPO, PDE9A, MFSD6, HLA-DOB, UQCRQ, PPFIA2, FRMPD1, CAB39, LCP2, PRKCH,
SIRAL2, USP20, GPC4, CPT1A, RAB27A, CPEB1, ASH1L, TRIO, FN1, KCNAB2, CDC42SE2, TBC1D4, MYO18B, PHF21A, MYRF, PRKCSH, WDR64, MSL3, PLCG2, RAPGEF2, HPS3, FKBP5, CD5, COL22A1, MTHFD2,
AMOT, VWA5A, GABRR1, OSBPL10, NFATC1, CHMP7, HERC4, NUMA1, FGD6, ZNF831, CFAP77, CYLD, CWC15, SLC16A12, PHACTR1, RUBCNL, DNM3, CAMK2A, CD4, CNGB3, CD226, DGKG, FCHO2, CYTH1, RPH3AL,
IL6R, WDFY3, CACYBP, PRKACB, CADM2, GON4L, MRPL34, MAP2K6, PLEC, FNBP1, CACHD1, DAW1, GLI2, UXS1, AHI1, PFKFB4, TTL, PRKCQ, PRLR, CABP7, SEMA3A, AHSA1, FGF1, AKAP6, WNT3A,
FCRL2, CEP112, NCAM1, TNFRSF10D, GALM, TXK, PID1, SPTAN1, NAV1, CSNK1G1, ARHGAP28, RIMS1, DPP6, XDH, ABCC8, SIAH3, MERTK, NCKAP5, RASSF1, DGKH, ATP5F1B, KCNJ6, BTBD10, RAB37, GRK6,
FRMPD3, RNF180, VMP1, ANKRD12, JUNB, ADCY2, TNFRSF10A, KCNMA1, ZC3H13, EIF4G3, GPI, RGS14, NCK2, ZEB2, TRABD2B, TPRG1, KCNU1, SNX29P2, FIGN, FAM222B, ZNF512B, FSTL4, SLC15A5, MITF, ZNF292,
CD180, RGS8, IQCH, GIPC2, SUFU, LPL, STAT5B, CACNG2, PDE8B, SEMA4D, RALYL, THYN1, PRKCE, N4BP1, IL6ST, BAIAP2L1, CAPN9, ITGA6, CD28, HYDIN, LIMD1, RFTN1, GLCCI1, NAB1, MAN2A1,
LUC7L, CYP46A1, MTUS1, ZSCAN18, MNDA, IGBP1, SAMD4A, CYYR1, ARHGEF28, STK10, TNS1, CD84, TPT1, SV2C, VASH1, SLC18A1, PDE4D, VAV2, PEBP4, GRHL2, GNG2, YEATS2, HLA-DQB2, PAX5, CEP126,
MAP3K14, LIN7A, RPH3A, CCDC136, ITGA8, CALML4, RALGDS, GATAD2A, ITM2A, KCNC2, GRAMD1B, SHC3, TNFSF8, OLFM1, SNTB2, RHOJ, TENM1, TCF12, ADCY5, TOX, GBP3, TNFRSF10B, ZNF423, ANK1, CD3G,
EPHB1, SEMA5A, INPP4B, SYNE1, TSPAN32, IPCEF1, SLC22A23, RGL3, PITPNC1, CCDC88B, SYNJ1, FYN, LAT2, AKNA, MOB3B, ITGAM, NLRC5, SAP25, STAT4, MYO16, NHERF1, JPH3, KIF21B, AXIN1, MEIS2,
KLF12, CD40LG, EPM2A, JAM3, ERICH6B, CSGALNACT1, FBN2, SDK2, RIMKLA, ELL3, PAM, BCAS1, RGS7BP, SOS1, ACTN1, SIRPB1, SPN, CSF1, SP140, GPRIN3, PCSK1N, CFAP43, RUNX1, NOTCH2, COLEC12,
BMP2K, MOXD1, GIMAP6, MSR1, BCL2, KMT2A, ERC2, GLMN, NTRK3, WDFY4, CD74, FN3KRP, COX20, NTSR1, KIAA1671, CD22, ETS1, DPEP2, LRRK1, KLHL14, LDB1, TTN, LTBP1, FBXL20, BATF,
SLC9A9, CD7, SPOCK3, SNX6, HDAC2, RETREG1, AGO3, DZIP1L, TPO, TSPAN33, FYB1, TECPR1, ST14, TINAG, FGD3, SASH1, FLT1, MOSMO, LARGE1, LRP12, BTN2A2, TNS3, ITGA9, FAT1, ARMCX5-GPRASP2,
BCL11B, CDH17, FES, GDI2, PUS10, SYT9, CFAP58, TMX1, ZC3H7A, DDX60, GALNT13, SEZ6L, PDILT, CPNE4, PTPN11, EPSTI1, MBOAT2, SPSB4, DOCK4, TNS4, AGMO, COX17, TAFA1, GLUL, SLC7A5,
CDC14A, WASHC4, DSTYK, METTL8, PRRC2B, CDYL2, SLC15A2, KCNK5, FAT4, PLEKHM3, TPT1P8, ODAD2, NIPAL2, VPREB3, SPEN, FLT3LG, PTPRZ1, SH2D1A, CSF1R, ARHGAP44, HLA-DOA, DDX24, CDR2, EBF3, CDYL,
GOLGB1, MLLT3, FAM178B, TTC29, MRTFA, NDUFV2, SNX25, SPNS3, BTK, ADGRG4, SMOC2, RSPH14, ACSS3, CTSE, KCNK1, PIK3AP1, TFCP2, GPR149, DOCK3, LRFN5, LAMC2, CASQ2, SERINC1, TXNDC16, LEF1,
QSOX2, FOXK1, BTN2A3P, MROH2B, CDK14, RNF213, SPATA16, EPS15, GRIN3B, SSH2, DUSP16, MILR1, CDH8, GRAP, LPAR1, PCDH19, PISD, BLVRA, MS4A14, ARHGEF1, ANKRD35, RIN2, PHACTR2, TBXAS1, UPF2,
PLAC8, SESN1, NT5DC3, DIAPH1, MYO1E, EPHB2, LRGUK, PLA2G4A, C3, CD96, TRPC3, FCRL1, UBE2U, MINDY1, DENND3, ZC3HAV1, NCOA1, SIK3, CHMP3, RBL2, TCF7, CD247, IRF8, LDLRAP1, CDC42BPA,
LRP1, RPS14, SLCO5A1, STN1, RANBP6, JADE3, KIRREL3, DACH2, FNBP1L, DSCAML1, LY9, SYT1, NCOA7, STK38, MANBA, CNTNAP4, ZFPM1, NALCN, EPHA10, STX7, SLC8B1, TBC1D2B, ARHGAP42, YY1AP1, FAM171B,
EVL, SCN8A, PPP1CC, LTBP3, COX7A2, TFEB, ABCA2, PCBP3, CLSTN1, SMCO4, STING1, VPS13A, GLRA1, CPA6, PDZD2, SPINK5, PLPPR5, ADGRL3, MTUS2, PTPRA, TRPC4AP, TMEFF2, PSTPIP1, GPR176, TESC,
BTN2A1, DEPTOR, IL2RG, PRICKLE2, LDLRAD4, PCSK2, SLC6A11, H1-10, TPST1, MUC13, THRA, PDK4, ACAP1, IL11RA, EXOC6B, IFNAR1, OCA2, HECTD2, USP53, MCTP2, SKAP2, ILKAP, TMEM131, DENND5B, WDR17,
ATP2B3, CACNA1E, CARD6, PTPN7, SCAPER, CPQ, RASGRP1, RAB3C, BSDC1, APBB1IP, RGS3, SEMA6A, ARRB1, PTPN4, OPTN, ITGBL1, GYS1, FERMT1, SULF1, MAPRE2, TMED8, BCL9L, RELN, VAV3, RPL22L1,
RNF103-CHMP3, CCDC50, GLT1D1, GPRASP2, SLC13A3, ABI2, JUND, GIMAP8, CAPZB, SLA, AK8, ITPR1, COBLL1, SMDT1, CDC25B, TNFRSF1B, ADAMTS16, CPED1, MMP16, ARHGEF7, ZDHHC21, WDR31, PRKAG2, FBN1, TUBGCP6,
PRKD3, PLEKHG3, MROH5, FCRLA, CARD19, MBOAT1, FPR3, TEC, SLC16A2, MRPS6, TRIM8, VAMP5, SH3BP5, NBEAL2, MTERF4, BLK, RAPGEF5, CD3E, NAV2, POLR2M, HSPA12A, GIMAP4, SCML4, GRAMD1A, DPP10,
MAN1C1, XPNPEP2, DGUOK, CLIP1, GLIPR2, GLCE, MDFIC, SCN7A, ADAMTS9, DPY19L1, IGFLR1, LCK, MYLK, ASAP2, CTTNBP2, ST3GAL6, USP6NL, OTOG, PITPNM2, NMNAT2, SNX4, NFATC2, SEMA7A, ARHGAP35, FMN2,
EYA2, PLCB4, RFX4, PDGFRL, IFI27, HNRNPLL, DTNA, LPIN2, EVI5, ST8SIA2, ABCC6, NELL1, PSD3, CD40, FGFR2, SCN11A, ADAM9, AHNAK, PPP3CA, CD38, GIMAP1, SNX2, SH3RF1, RBFOX3, PDE10A,
NKG7, MAP2K3, SSX2IP, SMAP1, TMC6, EFEMP1, KCNJ3, CNTNAP5, KAT2B, TNFRSF10C, STK32B, MAML2, COL24A1, TARS3, CADM1, RAB32, MCC, UBASH3B, MAB21L4, SH3RF2, SYK, ELOC, COBL, MGAT4A, CACNA1C,
SGSM1, GFRA2, CRLF3, ARHGAP26, ACACB, SYNPO2, CD72, RGL1, MED19, ADAMTSL3, DHRS3, UNC5D, CRMP1, KIAA0513, MAGEH1, MEIS1, KIF13A, SYT6, P2RX1, EIF4E3, COL6A5, THRB, RGS10, FAM168A, THADA,
ASTN2, MYO3B, ZSCAN26, MDGA2, ME2, ANO4, SKAP1, NRG2, DSE, PEPD, MTA3, ADGRD1, ADAMTS18, SPEF2, EDARADD, SLFN12L, DOP1B, DNAH5, PAX8, HLA-DQA2, AP1B1, SMOC1, SELENOW, CYB5A, ETHE1,
ADGRE1, FCHSD2, NSUN7, ARL2BP, GRAPL, RAB31, SRSF3, MTRFR, CADPS, PTPRG, TRAF1, TLK1, FCRL5, MPP4, FNDC3B, ADRA1A, KLHL3, ARHGAP45, MYL12B, UBASH3A, ITGB6, ZZEF1, TMTC2, PLAAT3, MPEG1,
WNT7A, ME1, CD79B, DGKZ, FCRL3, SIGIRR, IQGAP2, CHI3L1, EGFLAM, MTCL1, DCC, ABLIM3, NOTCH1, PFDN2, ARGLU1, PDCD1, DNAH9, CD5L, CNTN2, PTCHD4, DNER, PTPN22, PPP1R13B, TENM4, TIMM22,
ETV6, SOX5, TSPAN17, CASP8, EGLN3, GATA3, PIEZO2, KIAA1217, RYR2, RAP1A, FOXM1, ITK, CNBP, SLCO3A1, SUPT20H, PIK3R6, CD27, DNAH11, RGSL1, BNC2, TNC, PKHD1L1, PHYHIPL, TMEM132B, AGBL2,
EFR3B, NFATC2IP, FCN1, KSR2, RNF125, SH2D2A, FBXO27, MED12L, FLNA, ICAM2, TBC1D22B, CTSZ, SEC31A, EAF2, GRIA1, PLXNB2, THBS4, ADAMTS2, GRAP2, DMXL2, ATP6V0D2, LAG3, HVCN1, CIITA, SLC38A11,
MEGF11, FAM78A, DNAJB4, ADAMTSL1, VPS51, MBNL1, B2M, ROS1, ANKZF1, HUNK, TM6SF1, BPTF, MMP28, ENO2, ARRB2, PADI1, ADCY8, ERICH3, TIGIT, USH2A, TNIK, PELI1, CPNE5, FRMD4B, C8A,
NCAM2, CCR7, CACNA2D4, HLA-DMA, ZNF318, DGKA, MAPK8IP3, TNFRSF25, FMN1, SMPDL3A, PDE3A, HEG1, ARHGEF3, NTN1, SYTL5, SENP7, NDUFB8, RORA, PTK2, BCAT1, SLAMF1, ABRACL, FPR2, PELI2, JADE2,
MKI67, EPHA7, NTNG1, SELPLG, CREBRF, CD3D, BLNK, DRAM2, AAK1, F8, LAD1, COL5A1, OAS1, UBL5, TIAM1, RFX8, CARMIL1, SLC8A3, NDFIP1, ADGRB2, KCTD12, ATP13A4, ARHGAP30, BMERB1, ICOS,
EPC1, RTKN2, VIPR2, GSAP, COL14A1, ARHGAP15, ENTHD1, RELL1, LMCD1, DOK2, RAB28, SLC12A6, TGFB1, JPH1, FAT3, ANKRD11, MYL12A, TSPYL2, GOLM2, ATRNL1, GGT7, ANKFN1, CDH13, ZNF609, CRTAC1,
PLXNA4, CSMD2, IFNG, KIAA0319L, KCNQ1, NAALADL2, APP, TGM3, SEC22A, PTPRR, SPSB3, DAB1, DUSP4, CMTM8, CDCA7L, MIS18A, SSBP2, KBTBD8, RGS7, HIVEP2, SYNDIG1, MAN1A1, APOL6, PIK3IP1, GAB4,
MLLT6, CNTN4, NEK7, ADAMTS3, FAM3C, JAKMIP1, ESRRG, ANTXR2, UNC13D, GABRA3, STAP1, THSD7A, RAB30, RNF149, APCDD1, SNTB1, RIGI, LRRC8D, GRIP1, BRINP2, SYPL1, GRID1, DENND11, ATP10D, TMEM204,
ATF1, ZDHHC14, ACVR1, PPM1G, NEDD4L, NSD3, TMEM50A, RNASEL, TMEM156, ITCH, DNAH8, CALM3, CCR6, CHD7, ZDHHC20, FGFR1OP2, DMXL1
